# 2-iminobutanoate deaminase activity

Organism: Homo sapiens
Source: Gene Ontology annotations
Aspect: molecular function
Evidence codes: EXP inferred from experiment; IEA electronic annotation; TAS traceable author statement

Catalysis of the reaction: 2-iminobutanoate + H2O = 2-oxobutanoate + NH4+.

Genes annotated directly (1):
- RIDA (reactive intermediate imine deaminase A): enables, EXP PMID:22094463; TAS; IEA

Identifier: GO:0120242
Parent terms: is a 2-iminobutanoate/2-iminopropanoate deaminase activity
